BL7008 (ZNF768)
Homo sapiens, Harmonizome dataset NURSA Protein Complexes

Set type: protein complex
Association: protein-protein complex associations by identification of protein in complex recovered using IP-MS
Measurement: protein complex by immuno-precipitation followed by mass spectrometry

Genes (68):
- MMP11 (matrix metallopeptidase 11)
- EEF1A2 (eukaryotic translation elongation factor 1 alpha 2)
- HSPA5 (heat shock protein family A (Hsp70) member 5)
- PRPF19 (pre-mRNA processing factor 19)
- HNRNPU (heterogeneous nuclear ribonucleoprotein U)
- ACTG2 (actin gamma 2, smooth muscle)
- ZNF768 (zinc finger protein 768)
- RPL14 (ribosomal protein L14)
- CDC5L (cell division cycle 5 like)
- HSPA8 (heat shock protein family A (Hsp70) member 8)
- HNRNPR (heterogeneous nuclear ribonucleoprotein R)
- MATR3 (matrin 3)
- DDX21 (DExD-box helicase 21)
- HSPA6 (heat shock protein family A (Hsp70) member 6)
- SYNCRIP (synaptotagmin binding cytoplasmic RNA interacting protein)
- RPS8 (ribosomal protein S8)
- BCAS2 (BCAS2 pre-mRNA processing factor)
- LMNA (lamin A/C)
- NUMA1 (nuclear mitotic apparatus protein 1)
- DLAT (dihydrolipoamide S-acetyltransferase)
- RPS6 (ribosomal protein S6)
- SPACA7 (sperm acrosome associated 7)
- DCD (dermcidin)
- EPHA10 (EPH receptor A10)
- RFC3 (replication factor C subunit 3)
- POLDIP3 (DNA polymerase delta interacting protein 3)
- RPS3A (ribosomal protein S3A)
- ZFP36L1 (ZFP36 like 1 zinc finger CCCH-type)
- HNRNPK (heterogeneous nuclear ribonucleoprotein K)
- DIAPH1 (diaphanous related formin 1)
- EXOSC4 (exosome component 4)
- YBX1 (Y-box binding protein 1)
- IPO8 (importin 8)
- TUBB2A (tubulin beta 2A class IIa)
- RPL7 (ribosomal protein L7)
- DLST (dihydrolipoamide S-succinyltransferase)
- MYO18B (myosin XVIIIB)
- DDX39A (DExD-box helicase 39A)
- MKLN1 (muskelin 1)
- UBA52 (ubiquitin A-52 residue ribosomal protein fusion product 1)
- NOLC1 (nucleolar and coiled-body phosphoprotein 1)
- SLC6A3 (solute carrier family 6 member 3)
- LMNB1 (lamin B1)
- HNRNPC (heterogeneous nuclear ribonucleoprotein C)
- TCOF1 (treacle ribosome biogenesis factor 1)
- NUCLEOLIN (nucleolin multifunctional protein)
- KLRD1 (killer cell lectin like receptor D1)
- HSPA2 (heat shock protein family A (Hsp70) member 2)
- NPM1 (nucleophosmin 1)
- TUBA1C (tubulin alpha 1c)
- HSPB1 (heat shock protein family B (small) member 1)
- HECTD3 (HECT domain E3 ubiquitin protein ligase 3)
- ACIN1 (apoptotic chromatin condensation inducer 1)
- TUBA3E (tubulin alpha 3e)
- EXOSC6 (exosome component 6)
- RPL13 (ribosomal protein L13)
- DHX9 (DExH-box helicase 9)
- EEF1G (eukaryotic translation elongation factor 1 gamma)
- HAUS6 (HAUS augmin like complex subunit 6)
- RPL10A (ribosomal protein L10a)
- TUBB (tubulin beta class I)
- TUBB4B (tubulin beta 4B class IVb)
- SNX9 (sorting nexin 9)
- VANGL1 (VANGL planar cell polarity protein 1)
- POLR2E (RNA polymerase II, I and III subunit E)
- TUBB6 (tubulin beta 6 class V)
- TOP2A (DNA topoisomerase II alpha)
- RPS3 (ribosomal protein S3)
